Disease: ciliopathy
Species: Xenopus laevis
Database: Alliance of Genome Resources disease annotations
Description: A syndrome associated with mutations encoding defective proteins, which result in either abnormal function formation or function of cilia.
Identifier: DOID:0060340
Synonyms: ciliopathies
Parent terms: is a monogenic disease; is a syndrome; is a Multiple Abnormalities
Child terms with annotated genes: Alstrom syndrome (2); Joubert syndrome (45); Meckel syndrome (17); Alsahan-Harris syndrome (1); Bardet-Biedl syndrome (26); Ciliary Motility Disorders (61)
Evidence codes: IEA electronic annotation

Associated genes (1):
- rpgr.S (retinitis pigmentosa GTPase regulator S homeolog): implicated via orthology, IEA based on RPGR (Hsa)

Further genes annotated to more specific terms (132):
- ahi1.L (Abelson helper integration site 1 L homeolog)
- alms1.L (ALMS1, centrosome and basal body associated protein L homeolog)
- alms1.S (ALMS1, centrosome and basal body associated protein S homeolog)
- arl13b.L (ARF like GTPase 13B L homeolog)
- arl13b.S (ARF like GTPase 13B S homeolog)
- arl3.L (ARF like GTPase 3 L homeolog)
- arl3.S (ARF like GTPase 3 S homeolog)
- arl3l2.L (ADP-ribosylation factor-like 3, like 2 L homeolog)
- arl6.L (ARF like GTPase 6 L homeolog)
- armc9.L (armadillo repeat containing 9 L homeolog)
- armc9.S (armadillo repeat containing 9 S homeolog)
- b9d1.L (B9 protein domain 1 L homeolog)
- b9d1.S (B9 protein domain 1 S homeolog)
- b9d2.L (B9 protein domain containing 2 L homeolog)
- bbip1.L (BBSome interacting protein 1 L homeolog)
- bbs1.L (Bardet-Biedl syndrome 1 L homeolog)
- bbs10.L (Bardet-Biedl syndrome 10 L homeolog)
- bbs12.L (Bardet-Biedl syndrome 12 L homeolog)
- bbs2.S (Bardet-Biedl syndrome 2 S homeolog)
- bbs4.S (Bardet-Biedl syndrome 4 S homeolog)
- bbs5.L (Bardet-Biedl syndrome 5 L homeolog)
- bbs7.L (Bardet-Biedl syndrome 7 L homeolog)
- bbs9.L (Bardet-Biedl syndrome 9 L homeolog)
- brwd1.L (bromodomain and WD repeat domain containing 1 L homeolog)
- cc2d2a.L (coiled-coil and C2 domain containing 2A L homeolog)
- ccdc28b.L (coiled-coil domain containing 28B L homeolog)
- ccdc39.L (coiled-coil domain 39 molecular ruler complex subunit L homeolog)
- ccno.L (cyclin O L homeolog)
- ccno.S (cyclin O S homeolog)
- cenpf.L (centromere protein F L homeolog)
- cep104.L (centrosomal protein 104kDa L homeolog)
- cep104.S (centrosomal protein 104kDa S homeolog)
- cep120.L (centrosomal protein 120kDa L homeolog)
- cep290.L (centrosomal protein 290 L homeolog)
- cep41.L (centrosomal protein 41kDa L homeolog)
- cep41.S (centrosomal protein 41kDa S homeolog)
- cfap298.L (cilia and flagella associated protein 298 L homeolog)
- cfap298.S (cilia and flagella associated protein 298 S homeolog)
- cfap300.L (cilia and flagella associated protein 300 L homeolog)
- cfap418.L (cilia and flagella associated protein 418 L homeolog)
- cfap54.L (cilia and flagella associated protein 54 L homeolog)
- cfap74.L (cilia and flagella associated protein 74 L homeolog)
- clxn.S (calaxin S homeolog)
- cspp1.L (centrosome and spindle pole associated protein 1 L homeolog)
- daw1.S (dynein assembly factor with WDR repeat domains 1 S homeolog)
- dnaaf1.S (dynein axonemal assembly factor 1 S homeolog)
- dnaaf11.L (dynein axonemal assembly factor 11 L homeolog)
- dnaaf19.L (dynein axonemal assembly factor 19 L homeolog)
- dnaaf2.L (dynein, axonemal, assembly factor 2 L homeolog)
- dnaaf3.L (dynein, axonemal, assembly factor 3 L homeolog)
- dnaaf4.L (dynein axonemal assembly factor 4 L homeolog)
- dnaaf5.L (dynein, axonemal, assembly factor 5 L homeolog)
- dnaaf5.S (dynein, axonemal, assembly factor 5 S homeolog)
- dnah1.L (dynein axonemal heavy chain 1 L homeolog)
- dnah11.L (dynein axonemal heavy chain 11 L homeolog)
- dnah5.L (dynein axonemal heavy chain 5 L homeolog)
- dnah7.L (dynein, axonemal, heavy chain 7 L homeolog)
- dnah9.S (dynein, axonemal, heavy chain 9 S homeolog)
- dnai2.S (dynein axonemal intermediate chain 2 S homeolog)
- dnajb13.S (DnaJ heat shock protein family (Hsp40) member B13 S homeolog)
- dnal1.L (dynein, axonemal, light chain 1 L homeolog)
- drc1.L (dynein regulatory complex subunit 1 L homeolog)
- drc2.S (dynein regulatory complex subunit 2 S homeolog)
- drc4.S (dynein regulatory complex subunit 4 S homeolog)
- fam149b1.S (family with sequence similarity 149 member B1 S homeolog)
- foxj1.2.L (forkhead box J1, gene 2 L homeolog)
- foxj1.2.S (forkhead box J1, gene 2 S homeolog)
- foxj1.L (forkhead box J1 L homeolog)
- foxj1.S (forkhead box J1 S homeolog)
- gas2l2.L (growth arrest specific 2 like 2 L homeolog)
- gas2l2.S (growth arrest specific 2 like 2 S homeolog)
- hydin.L (HYDIN, axonemal central pair apparatus protein L homeolog)
- hydin.S (HYDIN, axonemal central pair apparatus protein S homeolog)
- ift172.L (intraflagellar transport 172 L homeolog)
- ift27.L (intraflagellar transport 27 L homeolog)
- ift27.S (intraflagellar transport 27 S homeolog)
- ift74.L (intraflagellar transport 74 L homeolog)
- ift74.S (intraflagellar transport 74 S homeolog)
- KIAA0586.L (KIAA0586 L homeolog)
- KIAA0753.S (KIAA0753 S homeolog)
- kif14.L (kinesin family member 14 L homeolog)
- kif14l.L (kinesin family member 14 like L homeolog)
- kif14l.S (kinesin family member 14 like S homeolog)
- lrrc56.L (leucine rich repeat containing 56 L homeolog)
- lztfl1.L (leucine zipper transcription factor like 1 L homeolog)
- mbl2.L (mannose binding lectin 2 L homeolog)
- mcidas.L (multiciliate differentiation and DNA synthesis associated cell cycle protein L homeolog)
- mcidas.S (multiciliate differentiation and DNA synthesis associated cell cycle protein S homeolog)
- mkks.L (MKKS centrosomal shuttling protein L homeolog)
- mks1.L (Meckel syndrome, type 1 L homeolog)
- nek10.L (NIMA-related kinase 10 L homeolog)
- nme5.L (NME/NM23 family member 5 L homeolog)
- nphp1.L (nephronophthisis 1 (juvenile) L homeolog)
- nphp3.L (nephronophthisis 3 (adolescent) L homeolog)
- nphp4.2.L (nephronophthisis 4, gene 2 L homeolog)
- odad2.S (outer dynein arm docking complex subunit 2 S homeolog)
- odad3.L (outer dynein arm docking complex subunit 3 L homeolog)
- odad3.S (outer dynein arm docking complex subunit 3 S homeolog)
- odad4.L (outer dynein arm docking complex subunit 4 L homeolog)
- ofd1.L (oral-facial-digital syndrome 1 L homeolog)
- pibf1.S (progesterone immunomodulatory binding factor 1 S homeolog)
- rpgrip1l.L (RPGRIP1-like L homeolog)
- rsph1.L (radial spoke head component 1 L homeolog)
- rsph3.L (radial spoke head 3 L homeolog)
- rsph9.L (radial spoke head 9 homolog L homeolog)
- spag1.S (sperm associated antigen 1 S homeolog)
- stk36.L (serine/threonine kinase 36 L homeolog)
- sufu.L (SUFU negative regulator of hedgehog signaling L homeolog)
- sufu.S (SUFU negative regulator of hedgehog signaling S homeolog)
- tbc1d32.L (TBC1 domain family member 32 L homeolog)
- tctn1.L (tectonic family member 1 L homeolog)
- tctn2.L (tectonic family member 2 L homeolog)
- tctn3.L (tectonic family member 3 L homeolog)
- tmem107.L (transmembrane protein 107 L homeolog)
- tmem138.L (transmembrane protein 138 L homeolog)
- tmem216.L (transmembrane protein 216 L homeolog)
- tmem218.L (transmembrane protein 218 L homeolog)
- tmem231.S (transmembrane protein 231 S homeolog)
- tmem237.L (transmembrane protein 237 L homeolog)
- tmem67.S (transmembrane protein 67 S homeolog)
- togaram1.L (TOG array regulator of axonemal microtubules 1 L homeolog)
- tp73.L (tumor protein p73 L homeolog)
- tp73.S (tumor protein p73 S homeolog)
- trim32.L (tripartite motif containing 32 L homeolog)
- ttc12.L (tetratricopeptide repeat domain 12 L homeolog)
- ttc21b.L (tetratricopeptide repeat domain 21B L homeolog)
- ttc8.L (tetratricopeptide repeat domain 8 L homeolog)
- txndc15.L (thioredoxin domain containing 15 L homeolog)
- wdpcp.L (WD repeat containing planar cell polarity effector L homeolog)
- zmynd10.L (zinc finger MYND-type containing 10 L homeolog)
- znf423.L (zinc finger protein 423 L homeolog)
- znf423.S (zinc finger protein 423 S homeolog)
